Organism: Sus scrofa
Source: Gene Ontology annotations
Aspect: biological process
Evidence codes: IEA electronic annotation

Genes annotated directly (1):
- THAP4 (THAP domain containing 4): involved in, IEA

Further genes annotated to more specific terms (3):
- AQP1 (aquaporin 1)
- DPEP1 (dipeptidase 1)
- FOXO1 (forkhead box O1)

GO term: cellular response to reactive nitrogen species
Any process that results in a change in state or activity of a cell (in terms of movement, secretion, enzyme production, gene expression, etc.) as a result of a reactive nitrogen species stimulus.
Identifier: GO:1902170
Parent terms: is a cellular response to nitrogen compound
Child terms with annotated genes: cellular response to nitric oxide (3)
